TG(20:1(11Z)/22:1(13Z)/20:4(5Z,8Z,11Z,14Z))
Homo sapiens, Harmonizome dataset HMDB Metabolites of Enzymes

Link: http://www.hmdb.ca/metabolites/HMDB50555
Set type: metabolite
Association: protein-metabolite associations by manual literature curation
Measurement: association by literature curation

Genes (34):
- CPT1B (carnitine palmitoyltransferase 1B)
- P4HB (prolyl 4-hydroxylase subunit beta)
- APOB (apolipoprotein B)
- APOA5 (apolipoprotein A5)
- DGAT2 (diacylglycerol O-acyltransferase 2)
- APOA1 (apolipoprotein A1)
- PLB1 (phospholipase B1)
- MOGAT3 (monoacylglycerol O-acyltransferase 3)
- APOC3 (apolipoprotein C3)
- CETP (cholesteryl ester transfer protein)
- LIPG (lipase G, endothelial type)
- LPL (lipoprotein lipase)
- APOE (apolipoprotein E)
- PNLIPRP1 (pancreatic lipase related protein 1)
- CPT2 (carnitine palmitoyltransferase 2)
- PNLIP (pancreatic lipase)
- PNPLA3 (patatin like domain 3, 1-acylglycerol-3-phosphate O-acyltransferase)
- MOGAT2 (monoacylglycerol O-acyltransferase 2)
- CEL (carboxyl ester lipase)
- CES1 (carboxylesterase 1)
- PNLIPRP2 (pancreatic lipase related protein 2 (gene/pseudogene))
- DGAT1 (diacylglycerol O-acyltransferase 1)
- LIPA (lipase A, lysosomal acid type)
- SLC27A1 (solute carrier family 27 member 1)
- APOA4 (apolipoprotein A4)
- LIPC (lipase C, hepatic type)
- MTTP (microsomal triglyceride transfer protein)
- CD36 (CD36 molecule (CD36 blood group))
- MOGAT1 (monoacylglycerol O-acyltransferase 1)
- CPT1A (carnitine palmitoyltransferase 1A)
- LIPF (lipase F, gastric type)
- PNPLA4 (patatin like domain 4, phospholipase and triacylglycerol lipase)
- MGLL (monoglyceride lipase)
- LIPE (lipase E, hormone sensitive type)
